Gene list: WP_CANONICAL_AND_NON_CANONICAL_NOTCH_SIGNALING
Species: Homo sapiens
Database: MSigDB 2026.2.Hs, WikiPathways
Description: Canonical and non canonical Notch signaling
Exact source: WP3845

Members (27):
ADAM10, CHUK, CNTN6, DLK1, DLK2, DLL1, DLL3, DLL4, DNER, HES1, HEY1, JAG1, JAG2, LEF1, MAML1, MAML2, MAML3, MFAP1, MFAP2, NOTCH1, NOTCH2, NOTCH3, NOTCH4, PSEN1, PSEN2,
RBPJ, RRAS
